# hypotrichosis 14

Organism: Mus musculus
Source: Alliance of Genome Resources disease annotations
Evidence codes: IEA electronic annotation

A hypotrichosis that is characterized by sparse to absent lanugo-like scalp hair, sparse and brittle eyebrows, and sparse eyelashes and body hair and that has material basis in homozygous or compound heterozygous mutation in the LSS gene on chromosome 21q22.

Associated genes (1):
- Lss (lanosterol synthase): implicated via orthology, IEA based on LSS (Hsa)

Identifier: DOID:0080582
Synonyms: HYPT14
Parent terms: is a hypotrichosis
